Gene list: Lymphocyte Lacrimal Gland Mouse
Species: Mus musculus
Database: Enrichr library CellMarker 2024
Set type: marker genes of a cell type
Resource: http://bio-bigdata.hrbmu.edu.cn/CellMarker/

Genes (14):
- Cd3g (CD3 antigen, gamma polypeptide)
- Cd52 (CD52 antigen)
- Coro1a (coronin, actin binding protein 1A)
- Cxcr6 (C-X-C motif chemokine receptor 6)
- Gmfg (glia maturation factor, gamma)
- Klk8 (kallikrein related-peptidase 8)
- Lgals3 (lectin, galactose binding, soluble 3)
- Lsp1 (lymphocyte specific 1)
- Orc3 (origin recognition complex, subunit 3)
- Pim1 (Pim1, proto-oncogene, serine/threonine kinase)
- Ptprcap (protein tyrosine phosphatase receptor type C polypeptide-associated protein)
- Rgcc (regulator of cell cycle)
- Rgs1 (regulator of G-protein signaling 1)
- Srgn (serglycin)
